# Negative Regulation of Retrograde Protein Transport, ER to Cytosol (GO:1904153)

Organism: Homo sapiens
Source: Enrichr library GO Biological Process 2026
Set type: genes annotated to a Gene Ontology biological process
Resource: http://www.geneontology.org/

Genes (9):
- UBAC2 (UBA domain containing 2)
- DERL2 (derlin 2)
- YOD1 (YOD1 deubiquitinase)
- OS9 (OS9 endoplasmic reticulum lectin)
- SVIP (small VCP interacting protein)
- ERLEC1 (endoplasmic reticulum lectin 1)
- DERL3 (derlin 3)
- UBE2G2 (ubiquitin conjugating enzyme E2 G2)
- UBE2J1 (ubiquitin conjugating enzyme E2 J1)
